Gene-disease associations from all sources, text mining included, DisGeNET
Organism: Homo sapiens

Riehl's melanosis: CCN1
Rifampicin resistant tuberculosis: RHOF, RNF34, MT1JP, NCAPG2
Right Flank Pain: SDHA
Right Ventricular Dysfunction: NPPB, CXCL1, NOS3
Right aortic arch (disorder): ACVR2B, GDF1, DNAH1, PKD1L1
Right atrial enlargement: NOTCH1
Right hypoplastic heart syndrome: TBX20, NOTCH1
Right iliac fossa pain: CRP
Right lower quadrant pain: CRP, ACR, PTX3
Right to left cardiovascular shunt (finding): ACVRL1, ENG, FOXF1
Right ventricular overload: SPINK7
Right ventricular systolic dysfunction: NPPB
Right ventricular thrombus: USP14, QTRT1
Right-Sided Breast Neoplasms: ESR1
Rigidity of limbs: MB
Rinderpest: BBS4, BBS9, BBS5
Ring Chromosome 20 Syndrome: CHRNA4, KCNQ2, CTSA
Ring chromosome 15 syndrome: IGF1R, HTC2, IGF1
Ring chromosome 2 syndrome: HTC2
Ring chromosome 3 syndrome: FGF8, OGA
Ring chromosome 5 syndrome: COL1A1, PDGFB
Rippling muscle disease with myasthenia gravis: CAV3
Robinow Sorauf syndrome: TWIST1
Robinow Syndrome, Autosomal Dominant: WNT5A, DVL3, DVL1, ROR2
Robinow syndrome, autosomal recessive: ROR2, NXN, PRICKLE1, PTCH1
Robinow-like syndrome: DVL2
Rocio virus encephalitis: CCR5, CCL3
Rocky Mountain Spotted Fever: F3, IL1A, EHMT2
Rod dystrophy: PRPH2, TST
Roifman syndrome: RNU4ATAC, CLASP1
Roifman-Chitayat Syndrome: PIK3CD, KNSTRN, ARPP21
Rolandic Epilepsy, Mental Retardation, and Speech Dyspraxia, X-Linked: SRPX2
Root Caries: NDUFAB1, CPAT1, FRTS1, CPP
Root canal infection: IL1B, TNF
Rosacea-like dermatitis: TLR2
Roseola rash of secondary syphilis: CRP
Rosette-forming glioneuronal neoplasm: PIK3CA, FGFR1, IDH2
Rosette-forming glioneuronal tumor of the fourth ventricle: BRAF, KIAA1549
Rotator cuff tear arthropathy: ALPL, CRP, ANKH
Rotor Syndrome: SLCO1B1, SLCO1B3, ABCC2
